Organism: Homo sapiens
Source: Rat Genome Database disease ontology annotations
Evidence codes: EXP inferred from experiment; IAGP association of genotype and phenotype; ISS sequence or structural similarity

Genes annotated directly (3):
- FRZB (frizzled related protein): IAGP from ClinVar PMID:25741868
- LDB3 (LIM domain binding 3): IAGP from ClinVar PMID:25741868
- MYH6 (myosin heavy chain 6): EXP from CTD; IAGP from ClinVar; IAGP from OMIM; 26 more

Disease: hypertrophic cardiomyopathy 14
A familial hypertrophic cardiomyopathy that has material basis in mutation in the MYH6 gene.
Identifier: DOID:0110320
Synonyms: cardiomyopathy familial hypertrophic 14; CMH14
Parent terms: is a familial hypertrophic cardiomyopathy
